# ZBTB34 (zinc finger and BTB domain containing 34)

Organism: Homo sapiens
Source: ChEA3 tissue library, pancreas
Content: genes co-expressed with the factor in samples of this tissue

Co-expressed genes (300):
MBTD1, EXOC6B, RIC1, SCYL2, SNN, ZSCAN29, ZBTB1, ZNF730, MEX3C, JARID2, CCNJ, CASP3, MAP3K1, CSNK1G3, PAN3, ACVR2A, KHDRBS2, BMP2K, SMARCA5, BICD2, AGTPBP1, SWT1, MSANTD3-TMEFF1, RANBP9, AC096949.1,
CRHBP, TRIM24, BRWD3, ETV3, FBXW2, LGALSL, HYCC1, PDE5A, TET1, WASF3, APAF1, MALT1, MAP2K4, ZNF732, SLAIN1, HMG20A, PCYT1B, H2BC9, PLCL1, RC3H2, RP11-255H23.2, ZBTB39, RAP2C, PLEKHA8, CDK8,
ACER2, SLAIN2, ZNF792, DIPK2A, ARHGAP10, NCOA2, UXS1, SMARCC1, PIK3R1, BMS1P7, MMD, ACVR2B, JAK2, SNAP23, CRKL, RAB8B, GCOM1, ZSCAN20, RAP2A, WDR44, MED12L, AGO1, ELF1, H2BC7, PROS1,
H2BC10, QKI, ANO6, UTRN, UBE2Q2, EFHC2, MAML3, SUSD1, MANBA, KLF12, RAPGEF2, AP4E1, H4C11, ZNF286A, CDK17, GXYLT1, NAP1L1, CDYL, DNM3, STON2, CNST, TTC33, LRRC37A15P, STAU2, TESK2,
BNIP2, AFF2, APLF, BACH1, SAXO6, DUSP22, RPS6KC1, ZSWIM6, OBI1, SIAH2, MTMR10, SH3BGRL2, DOK2, DCP2, TLK1, PRKD3, CDKAL1, CGNL1, PSTPIP2, ADAMTS6, RNF122, TXNDC16, KBTBD8, ZNF254, NCK2,
PPP3R1, LRP6, L3MBTL3, TCF12, FBXL13, GLCCI1, DSE, RIT1, AVPR1A, H2AC7, ARL5B, FAM13B, H3C7, N4BP2, XK, ANKRD28, CETP, H4C6, H3C10, MYCL, MORC3, LTBP1, SPTBN1, ZDHHC20, H2AC8,
UBXN7, DOK6, SLC35D2, RMND5A, TNIK, ZNF518B, WEE1, PABPC4L, STRBP, ZMYM4, KDM3B, OSBPL11, UBXN2B, ZNF112, MFAP3L, PRKCQ, H3C11, ZCCHC2, KIF2A, ZSCAN23, MDGA2, WDR48, RYBP, COP1, OSBPL8,
STRN3, MYL4, ZNF625, RAB37, MYL12A, ELAPOR2, MIER3, ZFX, H2BC17, MTPN, FYN, CILK1, PCMTD1, RAPGEF6, MOB1A, H2AC13, H2BC13, SLCO4C1, RHOBTB1, ERBIN, DNAJC16, CELF2, VCPIP1, NCOA4, H2AC15,
TBL1XR1, GUCY1A2, TP53INP1, SNX30, RP11-231C18.3, ZNF418, H2AC17, ZNF107, PGRMC1, RAP1B, ARHGAP6, P2RY13, ATF7IP, GP1BA, LANCL3, NUDT4B, NUDT4P2, CTD-2561J22.2, ADD3, EGF, H1-5, GAB1, SPX, PPBP, STK26,
SLFN14, PLEKHO1, ANO2, SAMD14, ZEB2, H2AC21, RP11-507K12.1, RASA2, KBTBD11, RELL1, ARHGAP18, MAN1A2, AP1S2, CD300A, PIP4K2A, RGS18, ST6GAL2, FRAT2, EFCAB13, GRAP2, IQGAP2, TMEM200C, RIPOR2, NDUFB4P7, TOP2B,
DDX6, DNMT3A, NRGN, RP11-373F14.1, AC009121.1, IGHD3OR15-3A, IGHD3OR15-3B, TRAPPC2P7, PF4, ZNF227, RPL18AP17, TUBB1, LINC03052, KDM5B, WDFY1, AC097463.2, CYP3A54P, RP11-148O7.2, RP11-296L20.1, RP11-790L1.3, LCE3B, RP11-529J17.5, MEIS3P2, AC027124.3, RP11-147B8.3,
RP11-483E23.5, RP11-536C10.22, USP9YP16, USP9YP23, ZYXP1, ELOCP4, ABC12-47043100G14.2, AC004866.1, AC005042.1, AC006499.9, AC007322.5, AC008622.1, AC008641.1, AC010518.2, AC010518.3, AC011380.1, AC012363.1, AC016734.1, AC018902.1, AC022210.1, AC026449.1, AC055866.1, AC063956.1, AC063956.2, AC069499.1
